Organism: Homo sapiens
Source: miEAA, miRPathDB GO Biological process mature

microRNAs (1):
- hsa-miR-26a-5p

microRNA set: planar cell polarity pathway involved in axon guidance
